negative regulation of protein localization to cell surface
Homo sapiens, Gene Ontology annotations

Any process that stops, prevents, or reduces the frequency, rate or extent of protein localization to the cell surface.

Identifier: GO:2000009
Synonyms: negative regulation of protein localisation at cell surface; negative regulation of protein localization at cell surface
Parent terms: is a negative regulation of protein localization; is a regulation of protein localization to cell surface
Regulates: negatively regulates protein localization to cell surface
Aspect: biological process
Evidence codes: IBA biological aspect of ancestor; IDA direct assay; IEA electronic annotation; IMP mutant phenotype; ISS sequence or structural similarity; NAS non-traceable author statement

Genes annotated directly (11):
- ACTN2 (actinin alpha 2): involved in, IMP (has input KCNA5) PMID:10812072
- ARF6 (ARF GTPase 6): involved in, IEA
- CAV3 (caveolin 3): involved in, NAS PMID:22879586
- COMMD1 (copper metabolism domain containing 1): involved in, IDA PMID:21741370
- GOPC (golgi associated PDZ and coiled-coil motif containing): involved in, IMP PMID:11707463; IBA
- GPM6B (glycoprotein M6B): involved in, ISS; IEA
- LEPROT (leptin receptor overlapping transcript): involved in, IDA PMID:18042720
- NEDD4L (NEDD4 like E3 ubiquitin protein ligase): involved in, IDA (has input KCNH2) PMID:21463633
- PICALM (phosphatidylinositol binding clathrin assembly protein): involved in, IMP (has input GRIA2) PMID:21221849
- SNX33 (sorting nexin 33): involved in, IDA (has input PRNP) PMID:18419754
- TAX1BP3 (Tax1 binding protein 3): involved in, IDA PMID:16855024
